omega-3 fatty acid desaturase activity
Caenorhabditis elegans, Gene Ontology annotations

Catalysis of the introduction of an omega-3 double bond into the fatty acid hydrocarbon chain.

Identifier: GO:0042389
Parent terms: is a oxidoreductase activity, acting on paired donors, with incorporation or reduction of molecular oxygen
Aspect: molecular function
Evidence codes: IDA direct assay

Genes annotated directly (1):
- fat-1 (Omega-3 fatty acid desaturase fat-1): enables, IDA PMID:41242696; IDA PMID:9037020
